# distal medullary amacrine neuron Dm12

Organism: Drosophila melanogaster
Source: FlyBase phenotype annotations (phenotypic class, or the anatomical structure affected)

Distal medullary wide-field amacrine neuron whose cell body is located in the cell body rind of the medulla. Its primary neurite extends into the M6 layer, and then turns back to project to M3B. The arbor is circular in shape, overlapping and covering around 15-20 columns. The arbor is located in a peripheral intracolumnar position. There are around 120 Dm12 neurons per hemisphere. They are glutamatergic (Davis et al., 2020).

Genes whose perturbation gives this phenotype (3):
- dpr10 (defective proboscis extension response 10): dpr10<null> (adult stage) PMID:35385751
- dpr6 (defective proboscis extension response 6): dpr6<null> (adult stage, decreased number) PMID:35385751
- DIP-alpha (Dpr-interacting protein alpha): DIP-α<null1> (adult stage, decreased number) PMID:35385751

Identifier: FBbt:00111273
Synonyms: Dm12
Parent terms: is a distal medullary amacrine neuron; is a Notch OFF hemilineage secondary neuron; is a adult glutamatergic neuron; is a optic lobe wide-field columnar neuron
